Organism: Macaca mulatta
Source: Gene Ontology annotations
Aspect: molecular function
Evidence codes: IBA biological aspect of ancestor; IEA electronic annotation

Genes annotated directly (3):
- EHHADH (enoyl-CoA hydratase and 3-hydroxyacyl CoA dehydrogenase): enables, IEA
- HSD17B4 (hydroxysteroid 17-beta dehydrogenase 4): enables, IEA
- RPP14 (ribonuclease P/MRP subunit p14): enables, IEA

Genes annotated directly: enables, IBA (4):
HACD1 HACD2 HACD3 HACD4

Further genes annotated to more specific terms (1):
CDYL

GO term: 3-hydroxyacyl-CoA dehydratase activity
Catalysis of the reaction: a 3-hydroxy-fatty acyl-CoA = a (2E)-enoyl-CoA + H2O.
Identifier: GO:0018812
Parent terms: is a enoyl-CoA hydratase activity
Child terms with annotated genes: (2E)-enoyl-CoA hydratase activity (5); (2E)-butenoyl-CoA hydratase activity (1)
